# podocyte

Organism: Homo sapiens
Source: TISSUES (Jensen lab), knowledge channel; confidence from 1 to 5
Aspect: BrendaTissueOBO

A modified epithelial cell of the capsular epithelium of the renal glomerulus, having a small perikaryon and a number of primary and secondary footlike radiating processes (pedicels) that interdigitate with those of other podocytes and embrace the basal lamina of glomerular capillaries.

Genes annotated directly (1):
- GFER (growth factor, augmenter of liver regeneration): confidence 4, UniProtKB-RC

Identifier: BTO:0002295
Parent terms: is a epithelial cell; part of glomerular epithelium; part of capsular epithelium
